Set: X-Linked Combined Immunodeficiency Diseases
Species: Homo sapiens
Database: Enrichr library DisGeNET
Set type: genes associated with a disease
Resource: https://www.disgenet.org

Genes (32):
- IL21 (interleukin 21)
- ATN1 (atrophin 1)
- TRBV20OR9-2 (T cell receptor beta variable 20/OR9-2 (non-functional))
- FUT1 (fucosyltransferase 1 (H blood group))
- JAK1 (Janus kinase 1)
- IL13 (interleukin 13)
- CD40LG (CD40 ligand)
- MTA2 (metastasis associated 1 family member 2)
- ABCB1 (ATP binding cassette subfamily B member 1)
- LMO2 (LIM domain only 2)
- IL4 (interleukin 4)
- CD34 (CD34 molecule)
- AICDA (activation induced cytidine deaminase)
- TBC1D9 (TBC1 domain family member 9)
- IL7 (interleukin 7)
- EBI3 (Epstein-Barr virus induced 3)
- GHR (growth hormone receptor)
- IL15 (interleukin 15)
- IL2RG (interleukin 2 receptor subunit gamma)
- IL7R (interleukin 7 receptor)
- JAK3 (Janus kinase 3)
- PGK1 (phosphoglycerate kinase 1)
- IL22 (interleukin 22)
- IL2 (interleukin 2)
- GH1 (growth hormone 1)
- BTK (Bruton tyrosine kinase)
- IL9 (interleukin 9)
- IL17C (interleukin 17C)
- CDR3 (Cerebellar degeneration-related autoantigen-3)
- CD40 (CD40 molecule)
- IL18R1 (interleukin 18 receptor 1)
- ADA (adenosine deaminase)
